Organism: Nakaseomyces glabratus CBS 138
Source: Gene Ontology annotations
Aspect: biological process
Evidence codes: IMP mutant phenotype

Genes annotated directly (1):
- TOG1: acts upstream of or within, IMP PMID:33135521

GO term: positive regulation of cellular response to oxidative stress
Any process that activates or increases the frequency, rate or extent of cellular response to oxidative stress.
Identifier: GO:1900409
Synonyms: up regulation of cellular response to oxidative stress; up-regulation of cellular response to oxidative stress; upregulation of cellular response to oxidative stress
Parent terms: is a positive regulation of cellular process; is a regulation of cellular response to oxidative stress; is a positive regulation of response to oxidative stress
Regulates: positively regulates cellular response to oxidative stress
